microRNA set: SUCLA2
Species: Homo sapiens
Database: miEAA, NPInter precursor

microRNAs (2):
- hsa-mir-448
- hsa-mir-32
